Structure: dMP2 Ilp7 neuron of abdominal segment 9
Species: Drosophila melanogaster
Database: Alliance of Genome Resources curated wild-type expression
Description: Larval dMP2 neuron located in abdominal segment 9, and which expresses Ilp7.
Identifier: FBbt:00100538
Parent terms: is a larval dMP2 Ilp7 neuron

Genes expressed here (2):
- Ilp7 (Insulin-like peptide 7): (larval stage, immunohistochemistry) PMID:18336071; (embryonic stage 17, immunohistochemistry) PMID:18336071
- odd (odd skipped): (embryonic stage 14, in situ reporter) PMID:18336071; (embryonic stage 11, in situ reporter) PMID:18336071; 9 more
